TRPM1 (Homo sapiens): relations recorded in MSigDB transcription factor motif sets

TRPM1 has its expression controlled by CEBPA; CEBPB; HNF1A; LEF1; POU2F1; PRRX2; TCF4.